# juvenile spinal muscular atrophy

Organism: Mus musculus
Source: Rat Genome Database disease ontology annotations
Evidence codes: IAGP association of genotype and phenotype; ISO sequence orthology

A childhood spinal muscular atrophy that has age of onset after 18 months and is characterized by muscle weakness after early childhood and the ability to stand and walk and that has material basis in homozygous or compound heterozygous mutation in the SMN1 gene on chromosome 5q13.

Genes annotated directly (1):
- Smn1 (survival motor neuron 1): IAGP from MouseDO; ISO from OMIM; ISO from ClinVar PMID:10205265

Identifier: DOID:12376
Synonyms: juvenile muscular atrophy; Kugelberg-Welander disease; Kugelberg-Welander syndrome; KWS; SMA3; SMA III
Parent terms: is a childhood spinal muscular atrophy
